Organism: Homo sapiens
Source: Enrichr library HMDB Metabolites
Set type: enzymes and proteins linked to a metabolite
Resource: http://www.hmdb.ca/downloads

Genes (22):
- ACER1 (alkaline ceramidase 1)
- ACER2 (alkaline ceramidase 2)
- ASAH1 (N-acylsphingosine amidohydrolase 1)
- ASAH2 (N-acylsphingosine amidohydrolase 2)
- ASAH2B (N-acylsphingosine amidohydrolase 2B)
- CERK (ceramide kinase)
- CERT1 (ceramide transporter 1)
- ENPP7 (ectonucleotide pyrophosphatase/phosphodiesterase 7)
- GALC (galactosylceramidase)
- GBA1 (glucosylceramidase beta 1)
- LCT (lactase)
- PLPP1 (phospholipid phosphatase 1)
- PLPP2 (phospholipid phosphatase 2)
- PLPP3 (phospholipid phosphatase 3)
- SGMS1 (sphingomyelin synthase 1)
- SGMS2 (sphingomyelin synthase 2)
- SMPD1 (sphingomyelin phosphodiesterase 1)
- SMPD2 (sphingomyelin phosphodiesterase 2)
- SMPD3 (sphingomyelin phosphodiesterase 3)
- SMPD4 (sphingomyelin phosphodiesterase 4)
- UGCG (UDP-glucose ceramide glucosyltransferase)
- UGT8 (UDP glycosyltransferase 8)

Gene set: Ceramide (d18:1/12:0) (HMDB04947)
